Organism: Homo sapiens
Source: Gene Ontology annotations
Aspect: biological process
Evidence codes: IMP mutant phenotype

Genes annotated directly (1):
- ACTB (actin beta): involved in, IMP PMID:6202424

GO term: cellular response to cytochalasin B
Any process that results in a change in state or activity of a cell (in terms of movement, secretion, enzyme production, gene expression, etc.) as a result of a cytochalasin B stimulus.
Identifier: GO:0072749
Parent terms: is a response to cytochalasin B; is a cellular response to nitrogen compound; is a cellular response to oxygen-containing compound
